UDP-glucose transmembrane transporter activity
Caenorhabditis elegans, Gene Ontology annotations

Enables the transfer of a UDP-glucose from one side of a membrane to the other. UDP-glucose is a substance composed of glucose in glycosidic linkage with uridine diphosphate.

Identifier: GO:0005460
Parent terms: is a pyrimidine nucleotide-sugar transmembrane transporter activity
Aspect: molecular function
Evidence codes: IBA biological aspect of ancestor

Genes annotated directly (1):
- hut-1 (UAA transporter): enables, IBA
